Organism: Mus musculus
Source: Alliance of Genome Resources disease annotations
Evidence codes: IEA electronic annotation

Associated genes (1):
- Atp8b1 (ATPase, class I, type 8B, member 1): implicated via orthology, IEA based on ATP8B1 (Hsa)

Disease: progressive familial intrahepatic cholestasis 1
A progressive familial intrahepatic cholestasis characterized by autosomal recessive inheritance that has material basis in mutation in the ATP8B1 gene on chromosome 18q21.
Identifier: DOID:0070226
Synonyms: Byler's disease; Byler disease; fatal intrahepatic cholestasis; FIC1 deficiency; PFIC1; progressive familial intrahepatic cholestasis
Parent terms: is a autosomal recessive disease; is a progressive familial intrahepatic cholestasis
